microRNA set: SUCO
Species: Homo sapiens
Database: miEAA, NPInter mature

microRNAs (27):
hsa-miR-20a-3p, hsa-miR-216a-3p, hsa-miR-302a-3p, hsa-miR-302c-3p, hsa-miR-526b-3p, hsa-miR-20b-3p, hsa-miR-106a-3p, hsa-miR-519d-3p, hsa-miR-3681-3p, hsa-miR-17-3p, hsa-miR-302e, hsa-miR-106b-3p, hsa-miR-520e-3p, hsa-miR-372-3p, hsa-miR-302b-3p, hsa-miR-373-3p, hsa-miR-520a-3p, hsa-miR-27a-3p, hsa-miR-183-3p, hsa-miR-142-3p, hsa-miR-520b-3p, hsa-miR-128-3p, hsa-miR-520c-3p, hsa-miR-27b-3p, hsa-miR-520d-3p,
hsa-miR-93-3p, hsa-miR-302d-3p
